Organism: Homo sapiens
Source: Harmonizome dataset HMDB Metabolites of Enzymes
Set type: metabolite
Association: protein-metabolite associations by manual literature curation
Measurement: association by literature curation

Genes (11):
- DRD2 (dopamine receptor D2)
- CYP2C8 (cytochrome P450 family 2 subfamily C member 8)
- CYP1A2 (cytochrome P450 family 1 subfamily A member 2)
- DRD1 (dopamine receptor D1)
- CYP2C18 (cytochrome P450 family 2 subfamily C member 18)
- CALM1 (calmodulin 1)
- CYP2C19 (cytochrome P450 family 2 subfamily C member 19)
- CYP2D6 (cytochrome P450 family 2 subfamily D member 6 (gene/pseudogene))
- CYP2B6 (cytochrome P450 family 2 subfamily B member 6)
- CYP3A4 (cytochrome P450 family 3 subfamily A member 4)
- CYP2C9 (cytochrome P450 family 2 subfamily C member 9)

Gene list: Perphenazine
A member of the class of phenothiazines that is phenothiazine having a chloro substituent at the 2-position and a 3-[4-(2-hydroxyethyl)piperazin-1-yl]propyl group at the N-10 position. (Chemical Entities of Biological Interest Ontology, CHEBI_8028)
Link: http://www.hmdb.ca/metabolites/HMDB14988
